# CUCAGGA

Organism: Homo sapiens
Source: miEAA, miRBase Seed family mature

microRNAs (1):
- hsa-miR-3664-3p
